regulation of mammary gland epithelial cell proliferation
Bos taurus, Gene Ontology annotations

Any process that modulates the frequency, rate or extent of mammary gland epithelial cell proliferation.

Identifier: GO:0033599
Parent terms: is a regulation of epithelial cell proliferation
Regulates: regulates mammary gland epithelial cell proliferation
Child terms with annotated genes: negative regulation of mammary gland epithelial cell proliferation (1); positive regulation of mammary gland epithelial cell proliferation (5)
Aspect: biological process
Evidence codes: IEA electronic annotation

Genes annotated directly (2):
- GPX1 (glutathione peroxidase 1): involved in, IEA
- DEAF1 (DEAF1 transcription factor): involved in, IEA

Further genes annotated to more specific terms (6):
BRCA2, INS, RREB1, RTN4, TGFB1, ZNF703
